# negative regulation of neural crest formation (GO:0090301)

Organism: Homo sapiens
Source: miEAA, GO Annotations indirect mature

microRNAs (1):
- hsa-miR-484
